Organism: Homo sapiens
Source: Enrichr library Orphanet Augmented 2021
Set type: genes associated with a disease
Resource: http://www.orphadata.org/

Genes (101):
EVI2A, FERMT3, TPST2, SIPA1, DOCK2, BCL2A1, IFI16, LPXN, TRIM38, MILR1, PIK3CG, RASA3, GIT2, NRROS, GLIPR1, VASP, GPSM3, ADGRE5, SIRPB1, LRRC8C, MLKL, STX11, ETS1, DOK3, HCLS1,
FMNL3, PIK3CD, NECAP2, PPM1M, GNAI2, NLRC5, EMP3, ANTXR2, TBXAS1, GBGT1, WIPF1, TLR6, ITPRIP, NLRP3, SRGN, TCIRG1, ITGA4, SCARF1, ITGB3, HVCN1, FAM78A, GAB3, PLEKHO1, SLC43A3, TLN1,
PLEKHO2, LY96, ST3GAL2, C3AR1, PTPN22, EVI2B, STK10, BST1, ITGAX, FLI1, POU2F2, LAT2, IL17RA, TRPV2, GMFG, ADCY7, PPP1R18, TMEM106A, PPM1F, MYO9B, CSF2RB, GYPC, ABI3, RHOG, CSGALNACT2,
COTL1, FXYD5, EMILIN2, MAP3K3, STARD8, CYTH4, TGFB1, APOBEC3C, SH2B3, UBA7, SELPLG, TNFRSF1B, RAC2, MSN, SYNE3, APOBEC3G, THEMIS2, CD68, ARPC1B, MPP1, MOB3A, RIN3, LAPTM5, SAMD9L, LYL1,
PTGIR

Gene set: Growth retardation-mild developmental delay-chronic hepatitis syndrome ORPHA:391366
